Disease: overnutrition
Species: Homo sapiens
Database: Rat Genome Database disease ontology annotations
Description: A nutrition disease that is characterized by an excess of a nutritional element, such as a vitamin, mineral, carbohydrate, protein, fat, or general energy content.
Identifier: DOID:654
Synonyms: hypernutrition
Parent terms: is a nutrition disease
Child terms with annotated genes: obesity (844)
Further genes annotated only to more specific terms: 843
Evidence codes: ISO sequence orthology

Genes annotated directly (1):
- NOS3 (nitric oxide synthase 3): ISO PMID:28958692
